Compound: WAY-218762
Species: Homo sapiens
Database: Probes & Drugs

Targets (10):
- ALOX15 (arachidonate 15-lipoxygenase): biochemical pActivity 4.6
- NFKB1 (nuclear factor kappa B subunit 1): biochemical pActivity 5.69
- NFKB2 (nuclear factor kappa B subunit 2): biochemical pActivity 5.69
- NPC1 (NPC intracellular cholesterol transporter 1): biochemical pActivity 6.45
- PHKA2 (phosphorylase kinase regulatory subunit alpha 2): biochemical pActivity 4.85
- RAB9A (RAB9A, member RAS oncogene family): biochemical pActivity 6.0
- RELA (RELA proto-oncogene, NF-kB subunit): biochemical pActivity 5.69
- RORC (RAR related orphan receptor C): biochemical pActivity 5.45
- SMN1 (survival of motor neuron 1, telomeric): biochemical pActivity 5.0
- TP53 (tumor protein p53): biochemical pActivity 5.0
